Disease: autosomal recessive intellectual developmental disorder 74
Species: Rattus norvegicus
Database: Rat Genome Database disease ontology annotations
Description: An autosomal recessive intellectual developmental disorder that is characterized by intellectual impairment, macrocephaly, and dysmorphic features and that has material basis in homozygous mutation in the APC2 gene on chromosome 19p13.3 Epilepsy with eyelid myoclonus has also been reported.
Identifier: DOID:0081218
Synonyms: MRT74; SOTOS3; Sotos syndrome 3
Parent terms: is a autosomal recessive intellectual developmental disorder
Evidence codes: ISO sequence orthology

Genes annotated directly (2):
- Anapc2 (anaphase promoting complex subunit 2): ISO PMID:25753423
- Apc2 (APC regulator of WNT signaling pathway 2): ISO from OMIM; ISO from ClinVar PMID:25189415
